Organism: Sus scrofa
Source: Gene Ontology annotations
Aspect: molecular function
Evidence codes: IBA biological aspect of ancestor; IEA electronic annotation

Genes annotated directly (2):
- NKIRAS1 (NFKB inhibitor interacting Ras like 1): enables, IBA; IEA
- NKIRAS2 (NFKB inhibitor interacting Ras like 2): enables, IBA; IEA

Genes annotated directly: enables, IEA (5):
CDH1, GAPVD1, PLCD1, PLXNB1, RGS14

GO term: GTPase activating protein binding
Binding to a GTPase activating protein.
Identifier: GO:0032794
Synonyms: GAP binding
Parent terms: is a protein binding
